Disease: Miyoshi muscular dystrophy 3
Species: Homo sapiens
Database: Alliance of Genome Resources disease annotations
Description: A Miyoshi muscular dystrophy that has material basis in mutation in the ANO5 gene on chromosome 11p14.
Identifier: DOID:0070201
Synonyms: Miyoshi myopathy 3; MMD3
Parent terms: is a autosomal recessive disease; is a Miyoshi muscular dystrophy
Evidence codes: IAGP association of genotype and phenotype

Associated genes (1):
- ANO5 (anoctamin 5): implicated, IAGP PMID:20096397; IAGP
